GDE1 (Homo sapiens): relations recorded in curated interaction databases

GDE1 interacts with ADCY2 (BioGRID) [PMID 33961781]; ADRA1A (IntAct/BioGRID) [PMID 28298427]; APOA2 (BioGRID) [PMID 33961781]; ATAD3C (BioGRID) [PMID 26186194, 33961781]; ATL3 (IntAct/BioGRID) [PMID 26186194, 28514442, 33961781]; BRI3BP (BioGRID) [PMID 26186194, 33961781]; CDK14 (IntAct/BioGRID) [PMID 28514442, 33961781]; CLGN (IntAct/BioGRID) [PMID 21988832]; CXorf58 (IntAct/BioGRID) [PMID 26186194, 28514442, 33961781]; CYB5B (BioGRID) [PMID 33961781]; DAZAP2 (IntAct/BioGRID) [PMID 28514442]; DDX39A (BioGRID) [PMID 32393512]; GAP43 (IntAct/BioGRID) [PMID 28514442]; GAPDHS (IntAct/BioGRID) [PMID 26186194, 28514442, 33961781]; HNRNPA1 (BioGRID) [PMID 25324306]; HNRNPL (BioGRID) [PMID 28611215]; LRATD2 (IntAct/BioGRID) [PMID 26186194, 28514442, 33961781]; MAX (BIND) [PMID 12808131]; MYC (BIND) [PMID 12808131]; NPC1 (BioGRID) [PMID 33144569]; PLSCR1 (BioGRID) [PMID 26186194, 33961781]; PROCR (BioGRID) [PMID 26186194]; REEP5 (IntAct/BioGRID) [PMID 26186194, 28514442, 33961781]; REEP6 (BioGRID) [PMID 33961781]; RGS1 (HPRD) [PMID 10760272].
GDE1 interacts with RGS16 (BioGRID/HPRD) [PMID 10760272]; RGS19 (HPRD) [PMID 10760272]; RGS2 (BioGRID/HPRD) [PMID 10760272]; RNF126 (BioGRID) [PMID 33961781]; RNF4 (BioGRID) [PMID 29180619]; SLC10A1 (IntAct/BioGRID) [PMID 32296183]; SLC4A7 (IntAct/BioGRID) [PMID 26186194, 28514442, 33961781]; TAF1 (BIND) [PMID 12808131]; TGOLN2 (BioGRID) [PMID 35696571]; TMEM109 (BioGRID) [PMID 26186194]; UBAC2 (BioGRID) [PMID 33961781]; XPNPEP1 (BioGRID) [PMID 33961781].